hypothyroidism
Xenopus laevis, Alliance of Genome Resources disease annotations

A thyroid gland disease which involves an underproduction of thyroid hormone.

Identifier: DOID:1459
Synonyms: hypothyroidisms; thyroid deficiency; thyroid insufficiency; Thyroid-Stimulating Hormone Deficiencies; Thyroid Stimulating Hormone Deficiency; TSH Deficiencies
Parent terms: is a syndrome; is a thyroid gland disease
Child terms with annotated genes: congenital hypothyroidism (32); Bamforth-Lazarus syndrome (2); thyroid hormone resistance syndrome (2); Johanson-Blizzard syndrome (1)
Evidence codes: IEA electronic annotation

Associated genes (7):
- kmt2d.L (lysine methyltransferase 2D L homeolog): implicated via orthology, IEA based on KMT2D (Hsa)
- kmt2d.S (lysine methyltransferase 2D S homeolog): implicated via orthology, IEA based on KMT2D (Hsa)
- trh.L (thyrotropin-releasing hormone L homeolog): implicated via orthology, IEA based on TRH (Hsa)
- trh.S (thyrotropin-releasing hormone S homeolog): implicated via orthology, IEA based on TRH (Hsa)
- ptpn22.L (protein tyrosine phosphatase non-receptor type 22 L homeolog): implicated via orthology, IEA based on PTPN22 (Hsa)
- tshb.L (thyroid stimulating hormone beta L homeolog): implicated via orthology, IEA based on TSHB (Hsa)
- tshb.S (thyroid stimulating hormone beta S homeolog): implicated via orthology, IEA based on TSHB (Hsa)

Further genes annotated to more specific terms (35):
duox2.L, duox2.S, ezh2.L, ezh2.S, foxe1.L, foxe1.S, glis3.L, glis3.S, irs4.L, irs4.S, iyd.L, nkx2-5.L, nkx2-5.S, pax8.L, pax8.S, slc26a4.2.L, slc26a4.2.S, slc26a4.3.L, slc26a4.3.S, slc26a4.L, slc26a4.S, slc5a5.L, tbl1x.L, tbl1x.S, tg.L,
thra.L, thra.S, thrb.L, thrb.S, tpo.S, trhr.L, trhr.S, tshr.L, tshr.S, ubr1.L
